# GO0003203 endocardial cushion morphogenesis

Organism: Homo sapiens
Source: miEAA, miRWalk GO mature

microRNAs (27):
hsa-let-7b-5p hsa-let-7d-5p hsa-miR-1-3p hsa-miR-101-3p hsa-miR-10b-5p hsa-miR-124-3p hsa-miR-129-5p hsa-miR-144-3p hsa-miR-145-5p hsa-miR-181a-5p hsa-miR-199a-5p hsa-miR-214-3p hsa-miR-23b-3p hsa-miR-24-3p hsa-miR-26b-5p hsa-miR-27b-3p hsa-miR-30a-5p hsa-miR-30b-5p hsa-miR-326 hsa-miR-335-5p hsa-miR-34a-5p hsa-miR-34b-3p hsa-miR-34c-5p hsa-miR-375-3p hsa-miR-449a
hsa-miR-744-5p hsa-miR-93-3p
